Set: MESALAMINE
Species: Homo sapiens
Database: Harmonizome dataset DGIdb Drug Targets 2026
Description: A monohydroxybenzoic acid that is salicylic acid which is substituted by an amino group at the 5-position. (Chemical Entities of Biological Interest Ontology, CHEBI_6775)
Link: https://dgidb.org/results?searchType=drug&searchTerms=MESALAMINE
Set type: drug
Association: protein-drug associations by data aggregation and curation
Measurement: association by data aggregation

Genes (21):
NAT1, TPMT, CHUK, IL10, ALOX5, IKBKB, CASP1, PTGS1, PTGS2, PPARG, GLS, RECQL, APEX1, USP1, HPGD, POLK, HSD17B10, CYP2C19, VDR, EHMT2, CYP3A4
